post-embryonic body morphogenesis
Rattus norvegicus, Gene Ontology annotations

The process in which the anatomical structures of the post-embryonic soma are generated and organized.

Identifier: GO:0040032
Parent terms: is a post-embryonic animal morphogenesis; is a body morphogenesis
Aspect: biological process
Evidence codes: ISO sequence orthology

Genes annotated directly (1):
- Gnas (GNAS complex locus): acts upstream of or within, ISO
